GO term: kinetochore
Organism: Saccharomyces cerevisiae S288C
Source: Gene Ontology annotations
Aspect: cellular component
Evidence codes: IBA biological aspect of ancestor; IC inferred by curator; IDA direct assay; IEA electronic annotation; IGI genetic interaction; IMP mutant phenotype; IPI physical interaction; NAS non-traceable author statement; TAS traceable author statement
A multisubunit complex that is located at the centromeric region of DNA and provides an attachment point for the spindle microtubules.
Identifier: GO:0000776
Synonyms: condensed chromosome kinetochore; condensed nuclear chromosome kinetochore
Parent terms: is a intracellular membraneless organelle; is a supramolecular complex; part of condensed chromosome, centromeric region
Child terms with annotated genes: COMA complex (4); inner kinetochore (16); outer kinetochore (23); monopolin complex (4); RZZ complex (1)

Genes annotated directly (58):
- YBP2 (Ybp2p): located in, IDA PMID:18286174
- MCM16 (Mcm16p): located in, IDA PMID:11782448; IPI PMID:12408861
- CIN8 (kinesin motor protein CIN8): located in, IDA PMID:11511347
- MAD2 (spindle checkpoint protein MAD2): is active in, IBA | located in, IDA PMID:24402315; IDA PMID:27170178
- KIP3 (tubulin-dependent ATPase KIP3): is active in, IDA PMID:16533946 | located in, IEA
- PAT1 (deadenylation-dependent mRNA-decapping factor PAT1): located in, IDA PMID:23893485
- KAR9 (Kar9p): located in, IDA PMID:26906737
- SLK19 (Slk19p): is active in, IDA PMID:10427094; IDA PMID:15282802 | located in, IDA PMID:10427094; IDA PMID:15282802
- BIK1 (Bik1p): is active in, IDA (existence overlaps mitotic metaphase) PMID:35235370 | located in, IDA PMID:11511347; IDA PMID:11756471
- KRE28 (Kre28p): located in, NAS PMID:14565975; IDA PMID:19893618
- SPC25 (kinetochore-associated Ndc80 complex subunit SPC25): located in, IMP PMID:11179222; IDA PMID:11511347
- CSE4 (centromeric DNA-binding histone H3-like protein CSE4): is active in, IDA PMID:37436802; IBA
- KIP1 (Kip1p): is active in, IDA PMID:16533946
- SPC105 (kinetochore-microtubule binding complex subunit SPC105): located in, NAS PMID:14565975; IDA PMID:19893618; IDA PMID:27170178
- CBF1 (Cbf1p): located in, IPI with SKP1 PMID:11070082; IPI with CBF2 PMID:11070082; IPI with CTF13 PMID:11070082; IPI with CEP3 PMID:11070082
- PLC1 (phosphatidylinositol phospholipase C): located in, IPI with CBF2 PMID:10779349; IPI with CEP3 PMID:10779349
- BUB3 (Bub3p): is active in, IBA | located in, IDA PMID:24066227; IDA PMID:24402315; IDA PMID:27170178
- SLX8 (SUMO-targeted ubiquitin ligase complex subunit SLX8): located in, IDA PMID:26906737
- NUF2 (kinetochore-associated Ndc80 complex subunit NUF2): located in, IDA PMID:11179222; IMP PMID:11179222; IDA PMID:11511347; IEA
- IML3 (Iml3p): located in, IPI PMID:12408861
- SPT4 (transcription elongation factor SPT4): located in, IDA PMID:15057281
- SPC24 (kinetochore-associated Ndc80 complex subunit SPC24): located in, IMP PMID:11179222; IDA PMID:11511347
- MCM22 (Mcm22p): located in, IDA PMID:11782448; IPI PMID:12408861
- MCM21 (Mcm21p): located in, IDA PMID:10323865; IPI PMID:12408861; IEA
- NSL1 (MIND complex subunit NSL1): located in, NAS PMID:14565975; IDA PMID:14657030; IEA
- CBF2 (Cbf2p): located in, IDA PMID:10352012
- BIR1 (survivin): is active in, IBA | located in, IGI with CBF2 PMID:10557299
- CNN1 (centromere-binding protein CNN1): located in, IDA PMID:14633972
- AME1 (Ame1p): located in, IPI PMID:12408861; IDA PMID:14633972
- NKP1 (Nkp1p): located in, IDA PMID:12408861; IPI PMID:12408861
- MAM1 (Mam1p): located in, IDA (existence overlaps meiosis I) PMID:11163190; IDA PMID:12663816; IDA (existence overlaps meiotic metaphase I) PMID:23861669
- FIN1 (Fin1p): located in, IDA PMID:19948764
- MAD1 (coiled-coil domain-containing protein MAD1): is active in, IBA | located in, IDA PMID:19139260; IMP PMID:19139260; IDA PMID:24402315; IDA PMID:27170178
- OKP1 (Okp1p): located in, IDA PMID:10323865; IPI PMID:12408861
- MTW1 (MIND complex subunit MTW1): located in, IPI PMID:12408861; NAS PMID:14565975
- BUB1 (protein kinase BUB1): is active in, IBA | located in, IDA PMID:12221113; IDA PMID:12769845; IDA PMID:24066227; IDA PMID:24402315; 2 more
- SGO1 (Sgo1p): located in, IDA PMID:14730319; IDA PMID:15062096
- CRM1 (exportin CRM1): located in, IDA PMID:19139260
- CEP3 (Cep3p): located in, IDA PMID:10352012
- RTS1 (protein phosphatase 2A regulatory subunit RTS1): located in, IDA PMID:12636916; IDA PMID:23785440; IEA
- GLC7 (type 1 serine/threonine-protein phosphatase catalytic subunit GLC7): located in, IDA PMID:19948764
- NNF1 (MIND complex subunit NNF1): located in, NAS PMID:14565975; IDA PMID:14657030
- NKP2 (Nkp2p): located in, IDA PMID:12408861; IPI PMID:12408861; IEA
- CTF3 (Ctf3p): located in, IDA PMID:11782448; IPI PMID:12408861
- WIP1 (Wip1p): located in, IDA PMID:22561346
- ULS1 (translocase ULS1): located in, IDA PMID:26906737
- STU1 (Stu1p): located in, IDA (existence overlaps mitotic prometaphase) PMID:19952112
- NDC80 (kinetochore-associated Ndc80 complex subunit NDC80): located in, IMP PMID:11179222; IDA PMID:11511347; IDA PMID:27170178
- SKP1 (SCF ubiquitin ligase subunit SKP1): located in, IDA PMID:10352012; TAS PMID:12769845
- DSN1 (MIND complex subunit DSN1): located in, NAS PMID:14565975; IDA PMID:14657030; IDA PMID:24402315
- IPL1 (aurora kinase): is active in, IBA | located in, IDA PMID:11511347; IDA PMID:12566427; IEA
- MPS1 (serine/threonine/tyrosine protein kinase MPS1): is active in, IBA | located in, IDA PMID:11827982; IEA
- CTF13 (Ctf13p): located in, IDA PMID:10352012
- CTF19 (Ctf19p): located in, IDA PMID:10189365; IPI PMID:12408861
- RIO1 (protein kinase RIO1): is active in, IDA PMID:30011030
- CHL4 (Chl4p): located in, IPI PMID:12408861
- MIF2 (Mif2p): is active in, IBA | located in, IEA
- STU2 (Stu2p): is active in, IBA | located in, IDA PMID:11511347; IDA PMID:11553724; IDA PMID:33591274

Genes annotated directly: is active in, IBA (4):
- HHT1 (histone H3)
- CDC5 (polo kinase CDC5)
- CMG1 (Cmg1p)
- HHT2 (histone H3)

Complexes and other annotated entities (9):
- BUB1-BUB3 complex: is active in, IDA PMID:27170178
- Kinetochore MIS12 complex: located in, NAS PMID:14565975
- Mitotic checkpoint complex, MAD1-MAD2-BUB1-BUB3 subcomplex: located in, IDA PMID:24402315
- Monopolin complex: located in, IDA PMID:16990132
- Spc105 complex: located in, NAS PMID:14565975
- COMA complex: located in, IC PMID:14633972
- NDC80 complex: is active in, IDA PMID:39485274
- Central kinetochore CTF19 complex: located in, IPI PMID:12408861
- CBF3 complex: located in, IDA PMID:10352012

Further genes annotated to more specific terms (16):
- ASK1 (Ask1p)
- CSM1 (Csm1p)
- DAD1 (Dad1p)
- DAD2 (Dad2p)
- DAD3 (Dad3p)
- DAD4 (Dad4p)
- DAM1 (Dam1p)
- DSL1 (Dsl1p)
- DUO1 (Duo1p)
- HRR25 (serine/threonine protein kinase HRR25)
- HSK3 (Hsk3p)
- LRS4 (Lrs4p)
- MHF1 (Mhf1p)
- MHF2 (Mhf2p)
- SPC19 (Spc19p)
- SPC34 (Spc34p)
